microRNA set: GO0060334 regulation of interferon gamma mediated signaling pathway
Species: Homo sapiens
Database: miEAA, miRWalk GO mature

microRNAs (57):
- hsa-let-7i-5p
- hsa-miR-1-3p
- hsa-miR-103a-3p
- hsa-miR-106b-5p
- hsa-miR-122-5p
- hsa-miR-124-3p
- hsa-miR-128-3p
- hsa-miR-1296-5p
- hsa-miR-130b-5p
- hsa-miR-135a-5p
- hsa-miR-145-5p
- hsa-miR-146a-5p
- hsa-miR-155-5p
- hsa-miR-15a-5p
- hsa-miR-15b-5p
- hsa-miR-16-5p
- hsa-miR-17-5p
- hsa-miR-181a-5p
- hsa-miR-181b-5p
- hsa-miR-181d-5p
- hsa-miR-183-5p
- hsa-miR-186-5p
- hsa-miR-193b-3p
- hsa-miR-195-5p
- hsa-miR-196a-5p
- hsa-miR-19a-3p
- hsa-miR-19b-3p
- hsa-miR-203a-3p
- hsa-miR-20a-5p
- hsa-miR-210-3p
- hsa-miR-218-5p
- hsa-miR-23a-3p
- hsa-miR-23b-3p
- hsa-miR-26b-5p
- hsa-miR-296-3p
- hsa-miR-29b-3p
- hsa-miR-30b-5p
- hsa-miR-30c-5p
- hsa-miR-3200-3p
- hsa-miR-320a-3p
- hsa-miR-335-5p
- hsa-miR-34a-5p
- hsa-miR-362-3p
- hsa-miR-375-3p
- hsa-miR-409-3p
- hsa-miR-421
- hsa-miR-424-5p
- hsa-miR-455-3p
- hsa-miR-484
- hsa-miR-489-3p
- hsa-miR-501-5p
- hsa-miR-615-3p
- hsa-miR-7-5p
- hsa-miR-877-3p
- hsa-miR-92a-3p
- hsa-miR-93-3p
- hsa-miR-98-5p
